# Orofaciodigital syndrome type 6

Organism: Homo sapiens
Source: Orphanet rare diseases and associated genes

Joubert syndrome with orofaciodigital defect (or oral-facial-digital syndrome type 6, OFD6) is a very rare subtype of Joubert syndrome and related disorders (JSRD) characterized by the neurological features of JS associated with orofacial anomalies and often polydactyly.

Associated genes (10):
- CPLANE1 (ciliogenesis and planar polarity effector complex subunit 1): disease-causing germline mutation(s), PMID:24178751
- FAM149B1 (family with sequence similarity 149 member B1): disease-causing germline mutation(s), PMID:30905400
- KIAA0753 (KIAA0753): disease-causing germline mutation(s), PMID:26643951
- KIF7 (kinesin family member 7): disease-causing germline mutation(s), PMID:20301500 PMID:21633164
- OFD1 (OFD1 centriole and centriolar satellite protein): disease-causing germline mutation(s), PMID:20301500
- PDE6D (phosphodiesterase 6D): disease-causing germline mutation(s) (loss of function), PMID:24166846
- TCTN3 (tectonic family member 3): disease-causing germline mutation(s), PMID:22883145 PMID:20301500
- TMEM216 (transmembrane protein 216): disease-causing germline mutation(s), PMID:20615230 PMID:20301500
- TMEM231 (transmembrane protein 231): disease-causing germline mutation(s), PMID:26982032
- TOPORS (TOP1 binding arginine/serine rich protein, E3 ubiquitin ligase): disease-causing germline mutation(s), PMID:34132027

Identifier: ORPHA:2754
Parent terms: is a Joubert syndrome; is a Orofaciodigital syndrome; is a Multiple congenital anomalies/dysmorphic syndrome-intellectual disability; is a Rare syndromic genetic deafness; is a Genetic multiple congenital anomalies/dysmorphic syndrome-intellectual disability; is a Syndrome with a cerebellar malformation as a major feature
